Disease: Barth syndrome
Species: Homo sapiens
Database: Orphanet rare diseases and associated genes
Description: Barth syndrome (BTHS) is an inborn error of phospholipid metabolism characterized by dilated cardiomyopathy (DCM), skeletal myopathy, neutropenia, growth delay and organic aciduria.
Identifier: ORPHA:111
Parent terms: is a Mitochondrial disease with dilated cardiomyopathy; is a 3-methylglutaconic aciduria; is a Disorder of phospholipids, sphingolipids and fatty acids biosynthesis with skeletal muscle predominant involvement; is a Mitochondrial myopathy; is a Syndrome with congenital neutropenia as a major feature

Associated genes (1):
- TAFAZZIN (tafazzin, phospholipid-lysophospholipid transacylase): disease-causing germline mutation(s) (loss of function), PMID:23843353
